# ciliary neurotrophic factor binding

Organism: Bos taurus
Source: Gene Ontology annotations
Aspect: molecular function
Evidence codes: IEA electronic annotation

Binding to the cytokine ciliary neurotrophic factor.

Genes annotated directly (1):
- IL6R (interleukin 6 receptor): enables, IEA

Identifier: GO:0070119
Synonyms: CNTF binding
Parent terms: is a cytokine binding
